DSTYK
Homo sapiens, miEAA, NPInter mature

microRNAs (40):
- hsa-miR-106a-3p
- hsa-miR-106b-3p
- hsa-miR-1185-5p
- hsa-miR-137-3p
- hsa-miR-141-3p
- hsa-miR-142-3p
- hsa-miR-148a-3p
- hsa-miR-148b-3p
- hsa-miR-152-3p
- hsa-miR-17-3p
- hsa-miR-186-3p
- hsa-miR-194-5p
- hsa-miR-19a-3p
- hsa-miR-19b-2-5p
- hsa-miR-200a-3p
- hsa-miR-200b-3p
- hsa-miR-2054
- hsa-miR-20a-3p
- hsa-miR-20b-3p
- hsa-miR-25-3p
- hsa-miR-30a-3p
- hsa-miR-30b-3p
- hsa-miR-30c-1-3p
- hsa-miR-30d-3p
- hsa-miR-30e-3p
- hsa-miR-32-3p
- hsa-miR-329-3p
- hsa-miR-362-3p
- hsa-miR-363-3p
- hsa-miR-367-3p
- hsa-miR-4325
- hsa-miR-511-5p
- hsa-miR-519d-3p
- hsa-miR-526b-3p
- hsa-miR-5590-3p
- hsa-miR-603
- hsa-miR-616-3p
- hsa-miR-92a-1-5p
- hsa-miR-92b-3p
- hsa-miR-93-3p
